Organism: Caenorhabditis elegans
Source: Alliance of Genome Resources curated wild-type expression

Genes expressed here (83):
- alr-1 (Homeobox ARX homolog alr-1): (L4 larva Ce, in situ reporter) PMID:32814896
- rig-4 (Protein sidekick homolog): (Nematoda Life Stage, in situ reporter) PMID:19341471
- hmbx-1 (Homeobox-containing protein 1): (L4 larva Ce, in situ reporter) PMID:32814896
- cam-1 (Tyrosine-protein kinase receptor cam-1): (Nematoda Life Stage, in situ reporter) PMID:10556063
- nlp-3 (Neuropeptide-Like Protein): (Nematoda Life Stage, in situ reporter) PMID:30677018
- ocr-2 (Ion transport domain-containing protein): (Nematoda Life Stage, in situ reporter) PMID:33378642
- flp-21 (GLGPRPLRF-amide): (Nematoda Life Stage, in situ reporter) PMID:28143932; (Nematoda Life Stage, in situ reporter) PMID:19349961
- gcy-33 (Soluble guanylate cyclase gcy-33;guanylate cyclase): (Nematoda Life Stage, in situ reporter) PMID:19323996
- dkf-2 (Serine/threonine-protein kinase dkf-2): (Nematoda Life Stage, in situ reporter) PMID:19671928
- nlg-1 (Carboxylesterase type B domain-containing protein;Neuroligin-1): (Nematoda Life Stage, in situ reporter) PMID:30559302
- glb-5 (Globin domain-containing protein): (Nematoda Life Stage, in situ reporter) PMID:19285466; (Nematoda Life Stage, in situ reporter) PMID:25505325
- dop-6 (G-protein coupled receptors family 1 profile domain-containing protein): (Nematoda Life Stage, in situ reporter) PMID:27984591; (Nematoda Life Stage, in situ reporter) PMID:33378642
- pef-1 (Serine/threonine-protein phosphatase with EF-hands pef-1): (Nematoda Life Stage, in situ reporter) PMID:11312268
- gcy-32 (Soluble guanylate cyclase gcy-32): (Nematoda Life Stage, in situ reporter) PMID:9096403
- ncx-5 (Sodium/calcium exchanger membrane region domain-containing protein): (Nematoda Life Stage, in situ reporter) PMID:23893482
- eol-1 (Decapping nuclease): (Nematoda Life Stage, in situ reporter) PMID:25274815
- ceh-88 (Homeobox domain-containing protein): (L4 larva Ce, in situ reporter) PMID:32814896
- gcy-1 (Receptor-type guanylate cyclase gcy-1): (Nematoda Life Stage, in situ reporter) PMID:16547101
- dop-5 (G-protein coupled receptors family 1 profile domain-containing protein): (Nematoda Life Stage, in situ reporter) PMID:27984591
- unc-17 (Vesicular acetylcholine transporter unc-17): (Nematoda Life Stage, in situ reporter) PMID:26705699
- gpa-8 (Guanine nucleotide-binding protein alpha-8 subunit): (Nematoda Life Stage, in situ reporter) PMID:10192394
- ceh-39 (Homeobox protein ceh-39): (L4 larva Ce, in situ reporter) PMID:32814896
- ceh-58 (Homeobox domain-containing protein): (L4 larva Ce, expression assay) PMID:32814896
- flp-19 (WANQVRF-amide): (Nematoda Life Stage, in situ reporter) PMID:15236235; (Nematoda Life Stage, in situ reporter) PMID:33378642
- lgc-38 (Gamma-aminobutyric acid receptor subunit beta): (Nematoda Life Stage, in situ reporter) PMID:27740909
- ceh-38 (Homeobox protein ceh-38;One cut domain family member): (L4 larva Ce, in situ reporter) PMID:32814896
- egl-13 (HMG box domain-containing protein;Transcription factor egl-13): (Nematoda Life Stage, in situ reporter) PMID:23671427
- unc-47 (Vesicular GABA transporter): (Nematoda Life Stage, in situ reporter) PMID:27740909
- sri-12 (G protein-coupled receptor): (Nematoda Life Stage, in situ reporter) PMID:29293491
- tmc-1 (Transmembrane channel-like protein 1): (Nematoda Life Stage, in situ reporter) PMID:23364694
- nphp-4 (uncharacterized protein): (Nematoda Life Stage, in situ reporter) PMID:15693946; (Nematoda Life Stage, in situ reporter) PMID:33005885
- osm-6 (Intraflagellar transport protein 52 C-terminal domain-containing protein): (Nematoda Life Stage, in situ reporter) PMID:30254025
- ceh-82 (Homeobox domain-containing protein): (L4 larva Ce, in situ reporter) PMID:32814896
- ceh-44 (Homeobox protein cut-like ceh-44): (L4 larva Ce, expression assay) PMID:32814896
- srg-14 (Serpentine receptor class gamma-14): (Nematoda Life Stage, in situ reporter) PMID:29293491
- ceh-21 (Homeobox protein ceh-21): (L4 larva Ce, in situ reporter) PMID:32814896
- pitp-1 (DDHD domain-containing protein): (Nematoda Life Stage, in situ reporter) PMID:33368638
- pdl-1 (Phosphodiesterase delta-like protein): (Nematoda Life Stage, in situ reporter) PMID:25505325
- ins-3 (putative insulin-like peptide beta-type 3): (Nematoda Life Stage, in situ reporter) PMID:25128585
- egl-1 (Programmed cell death activator egl-1): (fully-elongated embryo Ce, in situ reporter) PMID:31519744; (adult Ce, in situ reporter) PMID:31519744; 3 more
- egl-2 (Potassium voltage-gated channel protein eag): (Nematoda Life Stage, in situ reporter) PMID:10559392
- mapk-15 (Mitogen-activated protein kinase 15): (larva Ce, in situ reporter) PMID:29879119
- sra-11 (Serpentine receptor class alpha-11): (Nematoda Life Stage, in situ reporter) PMID:29293491
- unc-86 (Transcription factor unc-86): (Nematoda Life Stage, in situ reporter) PMID:33378642; (Nematoda Life Stage, in situ reporter) PMID:26705699; 2 more
- pdfr-1 (Calcitonin receptor-like protein 1): (Nematoda Life Stage, in situ reporter) PMID:23143519
- ace-3 (Carboxylic ester hydrolase): (Nematoda Life Stage, in situ reporter) PMID:26705699
- ceh-100 (Homeobox domain-containing protein): (L4 larva Ce, expression assay) PMID:32814896
- ace-4 (Carboxylic ester hydrolase): (Nematoda Life Stage, in situ reporter) PMID:26705699
- gcy-36 (Soluble guanylate cyclase gcy-36): (Nematoda Life Stage, in situ reporter) PMID:15220933; (Nematoda Life Stage, in situ reporter) PMID:15203005; 1 more
- dyf-11 (TRAF3-interacting protein 1): (Nematoda Life Stage, in situ reporter) PMID:15693946
- Y55D5A.1 (Mediator complex subunit 8): (Nematoda Life Stage, in situ reporter) PMID:15693946
- nphp-1 (Nephrocystin-1-like protein): (Nematoda Life Stage, in situ reporter) PMID:15693946
- arrd-4 (Arrestin C-terminal-like domain-containing protein): (Nematoda Life Stage, in situ reporter) PMID:15693946; (Nematoda Life Stage, in situ reporter) PMID:33378642
- acc-2 (Acetylcholine-gated chloride channel subunit acc-2): (Nematoda Life Stage, in situ reporter) PMID:33378642; (Nematoda Life Stage, in situ reporter) PMID:26705699
- ahr-1 (Aryl hydrocarbon receptor protein 1): (Nematoda Life Stage, in situ reporter) PMID:15136141
- gcy-37 (Soluble guanylate cyclase gcy-37): (Nematoda Life Stage, in situ reporter) PMID:15220933
- top-1 (DNA topoisomerase 1): (Nematoda Life Stage, in situ reporter) PMID:22452997
- cho-1 (High-affinity choline transporter 1): (Nematoda Life Stage, in situ reporter) PMID:33378642; (Nematoda Life Stage, in situ reporter) PMID:26705699
- tax-2 (Cyclic nucleotide-binding domain-containing protein): (Nematoda Life Stage, in situ reporter) PMID:33378642
- gcy-34 (Soluble guanylate cyclase gcy-34): (Nematoda Life Stage, in situ reporter) PMID:15220933
- fax-1 (Nuclear hormone receptor family member fax-1): (Nematoda Life Stage, in situ reporter) PMID:10648229
- flp-8 (FMRF-Like Peptide): (Nematoda Life Stage, in situ reporter) PMID:10612695; (Nematoda Life Stage, in situ reporter) PMID:15236235; 2 more
- ceh-30 (Homeobox protein ceh-30): (L4 larva Ce, in situ reporter) PMID:32814896
- ins-4 (putative insulin-like peptide beta-type 1): (Nematoda Life Stage, in situ reporter) PMID:25128585; (Nematoda Life Stage, in situ reporter) PMID:31676170
- sra-10 (Serpentine receptor class alpha-10): (Nematoda Life Stage, in situ reporter) PMID:7585938
- malt-1 (Mucosa-associated lymphoid tissue lymphoma translocation protein 1): (Nematoda Life Stage, in situ reporter) PMID:32350248
- gcy-25 (Receptor-type guanylate cyclase gcy-25): (Nematoda Life Stage, in situ reporter) PMID:16547101; (Nematoda Life Stage, in situ reporter) PMID:33378642
- lin-41 (Protein lin-41): (Nematoda Life Stage, expression assay) PMID:35622497
- clc-6 (Clc-like protein): (Nematoda Life Stage, in situ reporter) PMID:15693946
- ins-7 (Insulin-like peptide 7;putative insulin-like peptide beta-type 4): (Nematoda Life Stage, in situ reporter) PMID:23395381
- ceh-74 (Homeobox domain-containing protein): (L4 larva Ce, in situ reporter) PMID:32814896
- ceh-89 (Homeodomain-only protein): (L4 larva Ce, expression assay) PMID:32814896
- srt-68 (Serpentine Receptor, class T): (Nematoda Life Stage, in situ reporter) PMID:29293491
- flp-10 (FMRF-Like Peptide): (Nematoda Life Stage, in situ reporter) PMID:15236235
- ceh-41 (Homeobox domain-containing protein): (L4 larva Ce, in situ reporter) PMID:32814896
- npr-19 (G-protein coupled receptors family 1 profile domain-containing protein): (Nematoda Life Stage, in situ reporter) PMID:28188220
- flp-11 (SPLDEEDFAPESPLQ-amide): (Nematoda Life Stage, in situ reporter) PMID:15236235
- tax-4 (Cyclic nucleotide-gated channel): (Nematoda Life Stage, in situ reporter) PMID:8893027
- npr-1 (Neuropeptide receptor npr-1): (Nematoda Life Stage, in situ reporter) PMID:23739964; (Nematoda Life Stage, in situ reporter) PMID:12410311; 2 more
- arcp-1 (ANK_REP_REGION domain-containing protein): (Nematoda Life Stage, in situ reporter) PMID:31757604
- gcy-35 (Guanylate cyclase domain-containing protein;Soluble guanylate cyclase gcy-35): (Nematoda Life Stage, in situ reporter) PMID:15220933; (Nematoda Life Stage, in situ reporter) PMID:33378642; 2 more
- mnm-2 (Zinc finger protein mnm-2): (Nematoda Life Stage, in situ reporter) PMID:17916347
- ceh-48 (One cut domain family member): (L4 larva Ce, in situ reporter) PMID:32814896

Structure: URXR
Ring interneuron
Identifier: WBbt:0004926
Parent terms: is a head neuron; is a URX; part of dorsal ganglion
